Organism: Homo sapiens
Source: Harmonizome dataset GeneRIF Biological Term Annotations
Set type: biological term
Association: gene-biological term associations from literature-supported statements describing functions of genes
Measurement: association by literature curation

Genes (13):
- CDH23 (cadherin related 23)
- PCDH15 (protocadherin related 15)
- TECTA (tectorin alpha)
- PKD1 (polycystin 1, transient receptor potential channel interacting)
- CIB2 (calcium and integrin binding family member 2)
- WHRN (whirlin)
- ATP2B2 (ATPase plasma membrane Ca2+ transporting 2)
- USH1C (USH1 protein network component harmonin)
- PDZD7 (PDZ domain containing 7)
- MYO7A (myosin VIIA)
- MYH14 (myosin heavy chain 14)
- RIPOR2 (RHO family interacting cell polarization regulator 2)
- CEACAM16 (CEA cell adhesion molecule 16, tectorial membrane component)

Gene list: stereocilia
